Relations of Homo sapiens SRC in curated interaction databases, through Pathway Commons (part 1 of 2)

SRC interacts with AAGAB (IntAct) [PMID 28877994]; AAK1 (IntAct) [PMID 28877994]; AASDHPPT (IntAct) [PMID 28877994]; ABCE1 (BioGRID) [PMID 25659154]; ABHD17A (BioGRID) [PMID 33961781]; ABI1 (IntAct) [PMID 20598684]; ABL1 (BIND/IntAct/BioGRID/HPRD) [PMID 1383690, 11494128, 11781820, 17318191, 17474147]; ABL2 (IntAct) [PMID 17474147]; ABLIM1 (IntAct) [PMID 28877994]; ACAA1 (IntAct) [PMID 28877994]; ACAP1 (IntAct) [PMID 17474147]; ACAT1 (IntAct) [PMID 28877994]; ACBD6 (IntAct) [PMID 26621918]; ACBD7 (IntAct/BioGRID) [PMID 28514442, 33961781]; ACLY (IntAct) [PMID 28877994]; ACTA1 (BioGRID) [PMID 23353701]; ACTB (IntAct) [PMID 19903481]; ACTC1 (IntAct) [PMID 28877994]; ACTG1 (IntAct) [PMID 28877994]; ACTL8 (IntAct) [PMID 28877994]; ACTN1 (IntAct/HPRD) [PMID 16291744, 28877994]; ACTN4 (IntAct/BioGRID) [PMID 28877994, 31980649]; ACTR1A (IntAct) [PMID 28877994]; ACTR2 (IntAct) [PMID 28877994]; ACTR3 (IntAct) [PMID 28877994].
SRC interacts with ADA (IntAct) [PMID 28877994]; ADAM10 (IntAct) [PMID 25036101]; ADAM12 (IntAct/HPRD) [PMID 11127814, 25825872]; ADAM15 (IntAct/BioGRID/HPRD) [PMID 11741929, 16374509, 18296648, 25825872]; ADAM17 (IntAct/DIP) [PMID 16641105]; ADAM19 (IntAct) [PMID 25825872]; ADAM8 (IntAct) [PMID 25825872]; ADD1 (IntAct) [PMID 28877994]; ADD3 (IntAct) [PMID 28877994]; ADGRE5 (IntAct) [PMID 17474147]; ADGRF3 (BioGRID) [PMID 33961781]; ADRB2 (IntAct/BioGRID/HPRD) [PMID 11013230, 17170700]; ADRB3 (BioGRID/HPRD) [PMID 11013230]; ADRM1 (IntAct) [PMID 28877994]; AFAP1 (HPRD) [PMID 9655255]; AFAP1L2 (BioGRID/HPRD) [PMID 17412687, 26446840]; AFDN (IntAct) [PMID 17491594]; AFG3L2 (BioGRID) [PMID 36736316]; AGAP1 (BioGRID) [PMID 15381706]; AGO2 (IntAct) [PMID 28877994]; AHCY (IntAct) [PMID 28877994]; AHNAK (IntAct) [PMID 28877994]; AHR (BioGRID) [PMID 10947077]; AHSA1 (IntAct) [PMID 28877994]; AIMP1 (IntAct/BioGRID) [PMID 28877994, 31980649].
SRC interacts with AIMP2 (IntAct) [PMID 28877994]; AIP (IntAct/BioGRID) [PMID 32707033]; AIRE (IntAct) [PMID 17474147]; AKAP12 (IntAct/BioGRID) [PMID 31980649]; AKAP6 (IntAct) [PMID 17474147]; AKT1 (IntAct/BioGRID/HPRD) [PMID 11445557, 16888650, 23242524, 25241761]; ALDOA (IntAct) [PMID 28877994]; ALDOB (IntAct/BioGRID) [PMID 24412244]; ALK (BioGRID) [PMID 16105984]; ALOXE3 (IntAct/BioGRID) [PMID 28514442, 33961781]; ALPG (IntAct) [PMID 28877994]; ALPI (IntAct) [PMID 28877994]; ANKRD11 (HPRD) [PMID 15184363]; ANKRD33 (BioGRID) [PMID 33961781]; ANKRD54 (BioGRID) [PMID 36736316]; ANLN (BioGRID) [PMID 31586073]; ANPEP (BioGRID) [PMID 34709727]; ANXA1 (HPRD) [PMID 2457390]; ANXA2 (IntAct/BioGRID/HPRD) [PMID 11106497, 28877994, 35831314]; ANXA7 (IntAct/BioGRID) [PMID 11278415, 28877994]; AP1B1 (IntAct) [PMID 28877994]; AP1G1 (IntAct) [PMID 28877994]; AP1M1 (IntAct) [PMID 28877994]; AP1M2 (IntAct) [PMID 28877994]; AP2A1 (IntAct) [PMID 28877994].
SRC interacts with AP2A2 (IntAct) [PMID 28877994]; AP2B1 (IntAct) [PMID 28877994]; AP2M1 (IntAct) [PMID 28877994]; APOBEC3F (IntAct) [PMID 28877994]; APOD (IntAct/BioGRID) [PMID 32707033]; APOE (IntAct) [PMID 28877994]; APOL5 (IntAct) [PMID 17474147]; APP (BioGRID) [PMID 19923279]; AQR (IntAct/BioGRID) [PMID 31980649]; AR (IntAct/BioGRID/HPRD) [PMID 11032808, 12933816, 15027889, 15062576, 15466214, 24728074]; ARF6 (BioGRID) [PMID 34079125]; ARFGAP1 (IntAct) [PMID 28877994]; ARHGAP1 (BioGRID/HPRD) [PMID 8253717]; ARHGAP17 (BioGRID/HPRD) [PMID 11431473]; ARHGAP32 (BIND/BioGRID/HPRD) [PMID 12454018, 12819203]; ARHGAP35 (HPRD) [PMID 9819392]; ARL14 (BioGRID) [PMID 35844135]; ARPC1A (IntAct) [PMID 28877994]; ARPC1B (IntAct) [PMID 28877994]; ARPC2 (IntAct) [PMID 28877994]; ARR3 (HPRD) [PMID 11877451]; ARRB1 (IntAct/DIP/BioGRID) [PMID 16432186, 19202075, 23242524, 33844281]; ARRB2 (IntAct/DIP/BioGRID) [PMID 11877451, 19122674, 19202075, 23242524]; ASAP1 (IntAct/BioGRID/HPRD) [PMID 9819391, 16636290, 17474147]; ASAP2 (IntAct/BioGRID) [PMID 10022920, 17474147].
SRC interacts with ASB16 (IntAct) [PMID 17474147]; ASCL4 (IntAct) [PMID 32814053]; ASH2L (IntAct) [PMID 28877994]; ASIC2 (BIND) [PMID 15788656]; ATF2 (BIND) [PMID 15546613]; ATG9A (BioGRID) [PMID 27934868]; ATP1A1 (IntAct/BioGRID) [PMID 21278788, 28877994, 33961781]; ATP1B3 (IntAct) [PMID 28877994]; ATP2B4 (HPRD) [PMID 9182531]; ATP6AP1 (IntAct) [PMID 28877994]; ATP6V0A1 (IntAct/BioGRID) [PMID 28877994, 33961781]; ATP6V0D1 (IntAct) [PMID 28877994]; ATP6V1A (IntAct) [PMID 28877994]; ATP6V1C1 (IntAct) [PMID 28877994]; ATXN2 (IntAct/BioGRID) [PMID 31980649]; ATXN2L (IntAct) [PMID 28877994]; AURKA (IntAct) [PMID 28877994]; AURKB (BIND) [PMID 15788656]; AXL (IntAct/BioGRID/HPRD) [PMID 9178760, 22327215]; BAAT (IntAct/BioGRID) [PMID 24412244]; BAG5 (IntAct) [PMID 28877994]; BASP1 (IntAct) [PMID 28877994]; BCAR1 (BIND/IntAct/BioGRID/HPRD) [PMID 9148935, 10085298, 10487518, 10542110, 10739664, 11514617 and 9 more]; BCCIP (BioGRID) [PMID 18773424]; BCR (BIND/HPRD) [PMID 1383690].
SRC interacts with BECN1 (IntAct) [PMID 32814053]; BICRA (IntAct) [PMID 17474147]; BIN1 (IntAct) [PMID 28877994]; BIRC5 (BIND) [PMID 15788656]; BMP2K (IntAct) [PMID 28877994]; BMX (BioGRID/HPRD) [PMID 10688651]; BOD1L1 (IntAct) [PMID 28877994]; BRMS1 (BioGRID) [PMID 36197962]; BST2 (IntAct) [PMID 28877994]; BTBD2 (BioGRID) [PMID 33961781]; BUB3 (IntAct) [PMID 28877994]; BZW1 (IntAct) [PMID 28877994]; C10orf88 (IntAct) [PMID 28877994]; C17orf78 (BioGRID) [PMID 33961781]; C1QBP (IntAct) [PMID 28877994]; C1QL4 (IntAct/BioGRID) [PMID 28514442, 33961781]; C1QTNF9B (BioGRID) [PMID 33961781]; C1orf198 (IntAct) [PMID 28877994]; C1orf35 (IntAct) [PMID 28877994]; CA14 (BioGRID) [PMID 33961781]; CA3 (BioGRID) [PMID 16099843]; CAD (IntAct/BioGRID) [PMID 31980649]; CADM1 (IntAct) [PMID 28877994]; CALCOCO1 (IntAct) [PMID 28877994]; CALCOCO2 (IntAct) [PMID 28877994].
SRC interacts with CALD1 (IntAct) [PMID 28877994]; CALM1 (BioGRID) [PMID 27012437]; CALM2 (BioGRID) [PMID 27012437]; CALM3 (BioGRID) [PMID 27012437]; CALR (IntAct) [PMID 28877994]; CAPRIN1 (IntAct) [PMID 28877994]; CAPZA1 (IntAct) [PMID 28877994]; CAPZA2 (IntAct) [PMID 28877994]; CASK (IntAct) [PMID 28877994]; CASP8 (BioGRID) [PMID 18089800, 31286874]; CAST (IntAct) [PMID 17474147]; CAV1 (IntAct/BioGRID/HPRD) [PMID 8621645, 8910575, 11039464, 19625610, 29720121]; CAV2 (BioGRID/HPRD) [PMID 12091389, 15504032]; CBL (BIND/IntAct/BioGRID/HPRD) [PMID 7782294, 8635998, 10829062, 11994282, 12941616, 15135048 and 10 more]; CBLB (IntAct) [PMID 17094785]; CBLC (BioGRID/HPRD) [PMID 9988270, 14661060, 20525694, 22888118]; CBLL1 (IntAct/BioGRID) [PMID 18057010, 21685945, 28069439]; CCAR2 (IntAct/BioGRID) [PMID 28877994, 31980649]; CCDC180 (IntAct/BioGRID) [PMID 24412244]; CCDC6 (BioGRID) [PMID 10070972, 32062451, 33961781]; CCDC8 (BioGRID) [PMID 24711643]; CCL2 (BIND/IntAct) [PMID 15788656, 35405500]; CCNA1 (BioGRID) [PMID 15601848]; CCNA2 (DIP) [PMID 8479754]; CCND1 (DIP) [PMID 8479754].
SRC interacts with CCNL2 (IntAct/BioGRID) [PMID 26186194, 28514442, 33961781]; CCNY (IntAct) [PMID 28877994]; CCR2 (IntAct) [PMID 35405500]; CCT3 (IntAct) [PMID 28877994]; CCT5 (IntAct) [PMID 28877994]; CCT6A (IntAct) [PMID 28877994]; CCT8 (IntAct) [PMID 28877994]; CD244 (BioGRID) [PMID 33961781]; CD2AP (IntAct/HPRD) [PMID 10339567, 28877994]; CD33 (HPRD) [PMID 10206955]; CD36 (HPRD) [PMID 7521304]; CD44 (BioGRID) [PMID 9519902, 11084024, 21701559]; CD46 (BioGRID/HPRD) [PMID 10657632]; CD55 (IntAct) [PMID 28877994]; CD59 (HPRD) [PMID 12219031]; CD63 (IntAct) [PMID 18211905]; CD8B (BioGRID) [PMID 33961781]; CDC25A (BioGRID) [PMID 27485204]; CDC27 (BIND) [PMID 15788656]; CDC37 (IntAct/BioGRID) [PMID 11085988, 31980649, 32707033, 33961781]; CDC6 (BIND) [PMID 15788656]; CDCA3 (IntAct) [PMID 28877994]; CDCP1 (BIND/IntAct/DIP/BioGRID/HPRD) [PMID 14739293, 15851033, 21233420, 21725358, 31980649]; CDH1 (IntAct/BioGRID) [PMID 10744074, 18057010, 21685945, 25468996, 28877994, 31286874]; CDH5 (IntAct/HPRD) [PMID 16027153, 16909109].
SRC interacts with CDK1 (BioGRID) [PMID 31420536]; CDK2AP1 (BioGRID) [PMID 33961781]; CDK5 (HPRD) [PMID 10544291]; CDKN1B (IntAct/BioGRID/HPRD) [PMID 17254967]; CEACAM1 (HPRD) [PMID 9867848]; CEACAM21 (IntAct/BioGRID) [PMID 26186194, 28514442, 33961781]; CEACAM3 (HPRD) [PMID 11708798]; CEBPA (IntAct) [PMID 28877994]; CEBPG (BioGRID) [PMID 33961781]; CELSR2 (IntAct) [PMID 17474147]; CENPM (BioGRID) [PMID 33961781]; CENPV (IntAct) [PMID 19930468]; CEP55 (BioGRID) [PMID 33961781]; CERS2 (BioGRID) [PMID 33961781]; CFAP418 (IntAct) [PMID 36233334]; CFL1 (IntAct/BioGRID) [PMID 19802004, 28877994]; CFTR (IntAct) [PMID 31324722, 36012204]; CGN (IntAct) [PMID 28877994]; CHD4 (IntAct/BioGRID) [PMID 31980649]; CHMP4B (IntAct) [PMID 28877994]; CHORDC1 (IntAct) [PMID 28877994]; CHUK (IntAct/BioGRID/HPRD) [PMID 12707358, 15749833]; CIAO1 (IntAct) [PMID 28877994]; CIAPIN1 (IntAct) [PMID 28877994]; CIC (BioGRID) [PMID 32029440].
SRC interacts with CKAP4 (IntAct) [PMID 28877994]; CKAP5 (IntAct) [PMID 17474147]; CKB (IntAct) [PMID 28877994]; CLDN10 (BioGRID) [PMID 33961781]; CLDND1 (IntAct) [PMID 28877994]; CLINT1 (IntAct) [PMID 28877994]; CLNS1A (IntAct) [PMID 28877994]; CLPP (BioGRID) [PMID 32628020]; CLTA (IntAct) [PMID 28877994]; CLTB (IntAct) [PMID 28877994]; CLTC (IntAct/BioGRID) [PMID 17785434, 28877994]; CLU (IntAct) [PMID 28877994]; CMAS (IntAct) [PMID 28877994]; CNN2 (IntAct) [PMID 28877994]; CNN3 (IntAct) [PMID 28877994]; CNP (IntAct) [PMID 28877994]; CNTN4 (IntAct) [PMID 28877994]; CNTNAP1 (HPRD) [PMID 9118959]; COASY (BioGRID) [PMID 19763791]; COBL (IntAct) [PMID 28877994]; COBLL1 (IntAct) [PMID 28877994]; COPG1 (IntAct) [PMID 28877994]; COPS3 (IntAct) [PMID 28877994]; COPS4 (IntAct) [PMID 28877994]; COPZ2 (BIND) [PMID 15788656].
SRC interacts with CORO1B (IntAct) [PMID 28877994]; CORO1C (IntAct) [PMID 28877994]; CORO7 (BioGRID) [PMID 18581049]; COX6B1 (IntAct/BioGRID) [PMID 28514442]; CPNE1 (IntAct) [PMID 28877994]; CPSF3 (IntAct) [PMID 28877994]; CRACD (IntAct) [PMID 28877994]; CRCP (BioGRID) [PMID 33961781]; CREBBP (BIND/BioGRID) [PMID 15615775, 15616580, 22364282, 35831314]; CRK (IntAct/BioGRID/HPRD) [PMID 10962563, 12615911, 16729043, 23397142]; CRKL (IntAct) [PMID 28877994]; CRMP1 (IntAct/BioGRID) [PMID 21900206]; CSF1R (BioGRID) [PMID 7681396]; CSK (IntAct/BioGRID/HPRD) [PMID 7513429, 12387813, 17525734, 21746865]; CSNK1A1 (IntAct) [PMID 28877994]; CSNK1D (IntAct) [PMID 28877994]; CSNK1G3 (IntAct) [PMID 28877994]; CSNK2A1 (IntAct/BioGRID) [PMID 21075308, 28877994, 31980649]; CSNK2A3 (IntAct/BioGRID) [PMID 31980649]; CSNK2B (BioGRID) [PMID 31980649]; CTNNA1 (IntAct) [PMID 28877994]; CTNNB1 (IntAct/DIP/BioGRID/HPRD) [PMID 11279024, 22056988, 23246962, 28877994]; CTNND1 (IntAct/BioGRID/HPRD) [PMID 11382764, 12640114, 28877994, 36736316]; CTSV (IntAct/BioGRID) [PMID 24412244]; CTTN (IntAct/BioGRID/HPRD) [PMID 9748248, 28877994, 31420536].
SRC interacts with CUL9 (IntAct) [PMID 17474147]; CX3CL1 (BioGRID) [PMID 33961781]; CXADR (IntAct) [PMID 28877994]; CXXC1 (IntAct) [PMID 28877994]; CYFIP1 (BioGRID) [PMID 36736316]; CYFIP2 (BioGRID) [PMID 36736316]; CYP2S1 (IntAct/BioGRID) [PMID 28514442, 33961781]; CYP4F2 (IntAct) [PMID 17474147]; CYSTM1 (BioGRID) [PMID 33961781]; DAB1 (HPRD) [PMID 15062102]; DAB2 (IntAct/BioGRID/HPRD) [PMID 12473651, 28877994]; DAG1 (IntAct/BioGRID/HPRD) [PMID 11724572, 12795607, 17474147]; DAPP1 (HPRD) [PMID 11524430]; DBN1 (IntAct) [PMID 28877994]; DCAF7 (IntAct) [PMID 28877994]; DCP1A (IntAct) [PMID 28877994]; DCP1B (IntAct) [PMID 28877994]; DCUN1D3 (IntAct) [PMID 28877994]; DDR1 (IntAct) [PMID 22057045]; DDR2 (IntAct/BioGRID/HPRD) [PMID 11884411]; DDX1 (IntAct) [PMID 28877994]; DDX17 (IntAct) [PMID 28877994]; DDX20 (IntAct) [PMID 28877994]; DDX21 (IntAct) [PMID 28877994]; DDX3X (IntAct) [PMID 28877994].
SRC interacts with DDX4 (IntAct/BioGRID) [PMID 17868192]; DDX41 (IntAct) [PMID 28877994]; DDX42 (IntAct) [PMID 28877994]; DDX5 (IntAct) [PMID 28877994]; DDX6 (IntAct) [PMID 28877994]; DEFB114 (BioGRID) [PMID 33961781]; DEFB116 (BioGRID) [PMID 33961781]; DENND1A (IntAct) [PMID 28877994]; DGKA (IntAct/HPRD) [PMID 15122338, 17700527]; DGKZ (HPRD) [PMID 14707140]; DHCR7 (IntAct) [PMID 28877994]; DHPS (IntAct) [PMID 28877994]; DHRS3 (BioGRID) [PMID 33961781]; DHX15 (IntAct) [PMID 28877994]; DHX57 (IntAct/BioGRID) [PMID 28514442, 33961781]; DHX8 (BIND) [PMID 15788656]; DICER1 (IntAct) [PMID 28877994]; DLG1 (IntAct) [PMID 28877994]; DLG4 (HPRD) [PMID 16990796]; DLGAP1 (IntAct) [PMID 17474147]; DLGAP2 (IntAct) [PMID 17474147]; DLGAP3 (IntAct) [PMID 17474147]; DLGAP4 (IntAct) [PMID 17474147]; DLST (IntAct) [PMID 28877994]; DLX4 (IntAct) [PMID 17474147].
SRC interacts with DMAP1 (BioGRID) [PMID 33961781]; DNAJA1 (IntAct) [PMID 28877994]; DNAJA2 (IntAct) [PMID 28877994]; DNAJA3 (IntAct) [PMID 28877994]; DNAJB1 (IntAct) [PMID 28877994]; DNAJB11 (IntAct) [PMID 28877994]; DNAJB12 (IntAct) [PMID 28877994]; DNAJB2 (IntAct) [PMID 28877994]; DNM1 (IntAct/BioGRID/HPRD) [PMID 9539797, 9880482, 11956154, 15834155, 19380485]; DNM2 (IntAct/BioGRID/HPRD) [PMID 15834155, 19056863, 21411625]; DNMBP (IntAct) [PMID 28877994]; DOCK1 (IntAct/BioGRID) [PMID 12615911, 17474147]; DOCK3 (IntAct) [PMID 17474147]; DOCK8 (IntAct) [PMID 22581261]; DOK1 (BioGRID/HPRD) [PMID 11071635, 22974441]; DOK2 (BioGRID/HPRD) [PMID 10428862, 15831486]; DOK4 (BIND/HPRD) [PMID 12730241]; DPP4 (IntAct/BioGRID) [PMID 28877994, 34709727]; DRD4 (BIND) [PMID 9843378]; DRG1 (IntAct) [PMID 28877994]; DSG2 (IntAct) [PMID 28877994]; DSP (IntAct) [PMID 28877994]; DUSP12 (BioGRID) [PMID 36370849]; DUSP15 (IntAct) [PMID 17474147]; E2F1 (BIND) [PMID 10766737, 11799067].
SRC interacts with E2F2 (BIND) [PMID 10766737]; E2F3 (BIND) [PMID 10766737]; E2F4 (BIND) [PMID 10766737, 11799067, 15525513, 15782160]; EDC3 (IntAct) [PMID 28877994]; EDC4 (IntAct) [PMID 28877994]; EDNRA (IntAct/DIP/BioGRID) [PMID 19202075]; EEF1A1 (IntAct) [PMID 28877994]; EEF1D (IntAct) [PMID 28877994]; EEF1G (IntAct) [PMID 28877994]; EEF2 (IntAct) [PMID 28877994]; EFNA5 (BioGRID) [PMID 17631495]; EFNB1 (BioGRID/HPRD) [PMID 8878483]; EFNB2 (HPRD) [PMID 8878483]; EFS (IntAct/BioGRID) [PMID 8647432, 17474147]; EGFR (IntAct/BioGRID/HPRD) [PMID 7506422, 7527393, 7797556, 8845374, 9020193, 10075741 and 23 more]; EGLN1 (BioGRID) [PMID 21335603]; EHD1 (IntAct) [PMID 28877994]; EIF2S1 (IntAct) [PMID 28877994]; EIF3A (IntAct) [PMID 28877994]; EIF3B (IntAct) [PMID 28877994]; EIF3D (IntAct) [PMID 17474147, 28877994]; EIF3G (IntAct) [PMID 28877994]; EIF3H (IntAct) [PMID 28877994]; EIF3I (IntAct) [PMID 28877994]; EIF3J (IntAct) [PMID 28877994].
SRC interacts with EIF3M (IntAct) [PMID 28877994]; EIF4A1 (IntAct) [PMID 28877994]; EIF4A3 (IntAct) [PMID 28877994]; EIF4B (IntAct) [PMID 28877994]; EIF4ENIF1 (IntAct) [PMID 28877994]; ELAVL1 (IntAct) [PMID 28877994]; ELOB (IntAct/BioGRID) [PMID 31980649]; ELP3 (BIND) [PMID 15616580]; EMD (IntAct/BioGRID) [PMID 19789182, 28877994]; EML4 (IntAct) [PMID 28877994]; EMP2 (IntAct) [PMID 28877994]; ENO1 (BioGRID) [PMID 11078745, 15456896, 16609991, 17525734]; EP300 (BioGRID) [PMID 26695438]; EPB41L1 (IntAct) [PMID 28877994]; EPB41L2 (IntAct) [PMID 28877994]; EPB41L3 (IntAct) [PMID 17474147]; EPB41L5 (IntAct) [PMID 28877994]; EPCAM (IntAct) [PMID 28877994]; EPHA3 (BioGRID) [PMID 9632142]; EPHA4 (BioGRID) [PMID 9632142]; EPHB2 (BioGRID/HPRD) [PMID 9632142, 10644995]; EPN1 (IntAct) [PMID 28877994]; EPN3 (IntAct) [PMID 28877994]; EPOR (BioGRID) [PMID 21075308]; EPRS1 (IntAct) [PMID 28877994].
SRC interacts with EPS15 (IntAct) [PMID 28877994]; EPS15L1 (IntAct) [PMID 28877994]; EPS8 (BioGRID/HPRD) [PMID 10395945]; EPS8L2 (IntAct) [PMID 28877994]; EPSTI1 (IntAct) [PMID 28877994]; ERAL1 (IntAct) [PMID 28877994]; ERBB2 (BIND/IntAct/BioGRID/HPRD) [PMID 7542762, 7797556, 11940572, 15380516, 15788656, 17875712 and 5 more]; ERBB3 (IntAct/BioGRID/HPRD) [PMID 16273093, 16729043, 22973453]; ERBB4 (BioGRID) [PMID 22973453]; ERLIN1 (IntAct) [PMID 28877994]; ERLIN2 (IntAct) [PMID 28877994]; ERP44 (IntAct) [PMID 28877994]; ERRFI1 (BioGRID) [PMID 26280531]; ESR1 (IntAct/DIP/BioGRID/HPRD) [PMID 7539106, 11013076, 11032808, 11564893, 12630920, 14766010 and 16 more]; ESR2 (BioGRID/HPRD) [PMID 11013076, 11032808, 12095943, 12630920]; ETS1 (BIND/IntAct/HPRD) [PMID 15788656, 25117710]; ETS2 (BIND/HPRD) [PMID 15788656]; EVL (BioGRID) [PMID 10945997]; EWSR1 (HPRD) [PMID 10838070]; EXOSC7 (IntAct) [PMID 28877994]; EXOSC8 (IntAct) [PMID 28877994]; EXTL3 (IntAct) [PMID 17474147]; EZR (IntAct) [PMID 28877994]; F2RL1 (BioGRID) [PMID 33961781]; F2RL2 (IntAct) [PMID 17474147].
SRC interacts with FAM136A (BioGRID) [PMID 33961781]; FAM13A (HPRD) [PMID 12415108, 15466214]; FAM221A (IntAct) [PMID 28877994]; FANCA (IntAct) [PMID 17474147]; FANCC (IntAct/BioGRID) [PMID 24412244]; FARP1 (IntAct) [PMID 28877994]; FARP2 (HPRD) [PMID 12771149]; FAS (IntAct/DIP/BioGRID) [PMID 18328427, 20696918]; FASLG (IntAct/BioGRID/HPRD) [PMID 11741599, 19807924]; FASN (IntAct) [PMID 28877994]; FBH1 (IntAct) [PMID 23954233]; FBP2 (IntAct/BioGRID) [PMID 24412244]; FBXL17 (BioGRID) [PMID 33961781]; FBXL22 (BioGRID) [PMID 33961781]; FBXO22 (IntAct) [PMID 28877994]; FBXO5 (BioGRID) [PMID 20717963]; FCER1A (BioGRID) [PMID 33961781]; FCGR2B (IntAct) [PMID 17474147]; FCGR2C (IntAct) [PMID 17474147]; FCHO2 (IntAct) [PMID 28877994]; FDFT1 (IntAct) [PMID 28877994]; FERMT2 (BioGRID) [PMID 29434030]; FERRY3 (BioGRID) [PMID 33961781]; FGFR1 (BioGRID) [PMID 18022941, 20388777]; FGFR2 (BioGRID) [PMID 18840094].
SRC interacts with FGR (IntAct/BioGRID/HPRD) [PMID 12468645, 32707033]; FH (IntAct) [PMID 28877994]; FHIT (HPRD) [PMID 15835917]; FHL1 (BioGRID) [PMID 29434030]; FLACC1 (IntAct) [PMID 17474147]; FLII (IntAct) [PMID 28877994]; FLNA (IntAct/BioGRID) [PMID 20936779, 28877994]; FLOT1 (IntAct) [PMID 28877994]; FLOT2 (IntAct/BioGRID) [PMID 28877994, 33961781]; FLT3 (BioGRID) [PMID 16684964]; FMNL2 (IntAct) [PMID 28877994]; FMO5 (IntAct/BioGRID) [PMID 28514442, 33961781]; FMR1 (IntAct) [PMID 28877994]; FN3K (IntAct) [PMID 28877994]; FN3KRP (BioGRID) [PMID 33961781]; FOLR1 (IntAct) [PMID 28877994]; FOXO1 (HPRD) [PMID 10973497]; FRMD5 (BioGRID) [PMID 33961781]; FRS2 (HPRD) [PMID 10092678]; FSD1 (IntAct/BioGRID) [PMID 26186194, 28514442, 33961781]; FUS (IntAct) [PMID 28877994]; FXR1 (IntAct) [PMID 28877994]; FYB1 (HPRD) [PMID 16020549]; FYN (IntAct/DIP/BioGRID) [PMID 9169421, 16966330, 19711372, 21233420, 28514442, 31980649 and 1 more]; FYTTD1 (IntAct/BioGRID) [PMID 26186194, 28514442, 33961781].
SRC interacts with FZR1 (BioGRID) [PMID 31420536]; G3BP1 (IntAct) [PMID 28877994]; G3BP2 (IntAct) [PMID 28877994]; GAB1 (IntAct/BioGRID) [PMID 24728074]; GAB2 (BioGRID/HPRD) [PMID 10391903, 12464621]; GAB3 (BioGRID/HPRD) [PMID 11739737]; GAK (IntAct) [PMID 28877994]; GALNT12 (IntAct/BioGRID) [PMID 24412244]; GANAB (IntAct) [PMID 28877994]; GAPDH (IntAct) [PMID 28877994]; GDI2 (IntAct) [PMID 28877994]; GEMIN2 (IntAct) [PMID 28877994]; GEMIN4 (IntAct) [PMID 28877994]; GEMIN5 (IntAct) [PMID 28877994]; GEMIN8 (IntAct) [PMID 28877994]; GFAP (HPRD) [PMID 11379820]; GGH (IntAct) [PMID 28877994]; GGNBP2 (BIND) [PMID 15788656]; GIPC1 (IntAct) [PMID 28877994]; GIT1 (HPRD) [PMID 14523024]; GJA1 (BIND/IntAct/HPRD) [PMID 9278444, 11035005, 28877994]; GJB1 (BIND/HPRD) [PMID 15782139]; GLDC (IntAct) [PMID 28877994]; GLG1 (IntAct) [PMID 28877994]; GLRX3 (IntAct/BioGRID) [PMID 28514442, 28877994].
SRC interacts with GNA11 (IntAct) [PMID 28877994]; GNA13 (IntAct) [PMID 28877994]; GNAI2 (IntAct) [PMID 28877994]; GNAI3 (IntAct) [PMID 28877994]; GNAQ (IntAct) [PMID 28877994]; GNAS (IntAct) [PMID 28877994]; GNB1 (IntAct) [PMID 28877994, 31585087]; GNB2 (IntAct) [PMID 28877994]; GNPDA1 (IntAct) [PMID 28877994]; GNS (IntAct) [PMID 17474147]; GP1BA (BioGRID) [PMID 12393736]; GP2 (HPRD) [PMID 11039464]; GPAM (BioGRID) [PMID 33961781]; GPC1 (IntAct) [PMID 28877994]; GPC3 (IntAct) [PMID 28877994]; GPRC5A (IntAct) [PMID 28877994]; GPRC5C (IntAct) [PMID 28877994]; GRB10 (IntAct/BioGRID/HPRD) [PMID 10871840, 32814053, 33961781]; GRB2 (BioGRID/HPRD) [PMID 11964172, 12624098, 16729043]; GRIN2A (BioGRID/HPRD) [PMID 10458595, 12932824]; GRIN2B (HPRD) [PMID 10884433]; GRK2 (BioGRID/HPRD) [PMID 12624098]; GRM1 (BioGRID) [PMID 15173175]; GSN (IntAct/BioGRID) [PMID 11577104, 28877994]; GTF2I (IntAct/HPRD) [PMID 9837922, 28877994].
SRC interacts with GUCA1B (BioGRID) [PMID 33961781]; GUCY2C (IntAct/HPRD) [PMID 12649275, 31585087]; GULP1 (IntAct) [PMID 28877994]; H1-2 (IntAct) [PMID 28877994]; H1-5 (IntAct) [PMID 28877994]; H3-3A (BIND) [PMID 15616580]; H3-3B (BIND) [PMID 15616580]; H4C1 (BioGRID) [PMID 33961781]; H4C11 (BioGRID) [PMID 33961781]; H4C12 (BioGRID) [PMID 33961781]; H4C13 (BioGRID) [PMID 33961781]; H4C14 (BioGRID) [PMID 33961781]; H4C15 (BioGRID) [PMID 33961781]; H4C16 (BioGRID) [PMID 33961781]; H4C2 (BioGRID) [PMID 33961781]; H4C3 (BioGRID) [PMID 33961781]; H4C4 (BioGRID) [PMID 33961781]; H4C5 (BioGRID) [PMID 33961781]; H4C6 (BioGRID) [PMID 33961781]; H4C8 (BioGRID) [PMID 33961781]; H4C9 (BioGRID) [PMID 33961781]; HADHA (IntAct/BioGRID) [PMID 28877994, 31980649]; HADHB (IntAct) [PMID 28877994]; HBG2 (BioGRID) [PMID 33961781]; HCFC1 (IntAct) [PMID 28877994].
SRC interacts with HCK (IntAct/BioGRID) [PMID 11896602, 32707033]; HCN2 (IntAct/BioGRID) [PMID 16079136, 17474147]; HDAC3 (BioGRID) [PMID 16532030, 17699109]; HDLBP (IntAct/BioGRID) [PMID 28877994, 31980649]; HELZ (IntAct) [PMID 28877994]; HEMGN (IntAct/BioGRID) [PMID 24412244]; HES3 (BioGRID) [PMID 33961781]; HIF1A (BioGRID) [PMID 15155277, 15615775, 15735682]; HIP1 (IntAct) [PMID 28877994]; HIRIP3 (BioGRID) [PMID 33961781]; HK1 (IntAct) [PMID 28054552]; HLA-A (IntAct/HPRD) [PMID 6304688, 28877994]; HLA-B (HPRD) [PMID 6304688]; HNF1A (HPRD) [PMID 10777539]; HNRNPA0 (IntAct/BioGRID) [PMID 28877994, 31980649]; HNRNPA1 (IntAct/BioGRID) [PMID 28877994, 31980649]; HNRNPA1L2 (IntAct/BioGRID) [PMID 31980649]; HNRNPA2B1 (IntAct) [PMID 28877994]; HNRNPA3 (IntAct) [PMID 28877994]; HNRNPAB (IntAct) [PMID 28877994]; HNRNPC (IntAct/BioGRID) [PMID 28877994, 31980649]; HNRNPD (IntAct) [PMID 28877994]; HNRNPDL (IntAct) [PMID 28877994]; HNRNPF (IntAct) [PMID 28877994]; HNRNPH3 (IntAct) [PMID 28877994].
SRC interacts with HNRNPK (BIND/IntAct/BioGRID/HPRD) [PMID 7516469, 8810341, 16854432, 17178840, 28877994]; HNRNPL (IntAct/BioGRID) [PMID 28611215, 28877994]; HNRNPM (IntAct) [PMID 28877994]; HOXB5 (IntAct/BioGRID) [PMID 26186194, 28514442, 33961781]; HOXC8 (IntAct) [PMID 17474147]; HRAS (IntAct/BioGRID/HPRD) [PMID 12695509, 30194290, 30639242]; HSBP1 (BioGRID) [PMID 10571082]; HSD17B4 (IntAct) [PMID 28877994]; HSDL2 (IntAct) [PMID 28877994]; HSP90AA1 (IntAct/DIP/BioGRID/HPRD) [PMID 1310678, 16844778, 22315411, 28537252, 28877994, 31980649 and 1 more]; HSP90AB1 (IntAct/BioGRID) [PMID 28215707, 28877994, 31980649, 32707033]; HSP90B1 (IntAct) [PMID 28877994]; HSPA1A (IntAct/BioGRID) [PMID 28877994, 31980649]; HSPA1B (IntAct/BioGRID) [PMID 28877994, 31980649]; HSPA4 (IntAct/BioGRID) [PMID 31980649]; HSPA5 (IntAct/BioGRID) [PMID 28877994, 31980649]; HSPA7 (BioGRID) [PMID 31980649]; HSPA8 (IntAct/BioGRID) [PMID 28877994, 31980649]; HSPA9 (IntAct/BioGRID) [PMID 28877994, 31980649, 36736316]; HSPBP1 (IntAct) [PMID 28877994]; HSPD1 (IntAct) [PMID 28877994]; HSPH1 (IntAct/BioGRID) [PMID 28877994, 31980649]; HYCC1 (IntAct) [PMID 28877994]; IARS1 (IntAct) [PMID 28877994]; ID4 (IntAct) [PMID 17474147].
SRC interacts with IDH1 (IntAct) [PMID 28877994]; IFI35 (BIND) [PMID 15380516]; IFITM1 (BioGRID) [PMID 34709727]; IFITM3 (BioGRID) [PMID 34709727]; IFNGR1 (IntAct/BioGRID) [PMID 28514442]; IGF1R (BioGRID/HPRD) [PMID 8940173, 11964397]; IGF2BP1 (IntAct) [PMID 28877994]; IGF2BP2 (IntAct) [PMID 28877994]; IGF2BP3 (IntAct) [PMID 28877994]; IGSF9B (BioGRID) [PMID 36736316]; IKBKB (IntAct/BioGRID/HPRD) [PMID 12645577, 12707358, 15456896, 15749833]; IKBKG (IntAct/BioGRID/HPRD) [PMID 15749833, 23131831]; IL1R1 (BioGRID) [PMID 7499252]; IL36RN (IntAct/BioGRID) [PMID 28514442, 33961781]; IL6R (HPRD) [PMID 10462375]; ILF2 (IntAct) [PMID 28877994]; INPP5A (IntAct) [PMID 28877994]; INPPL1 (HPRD) [PMID 12235291]; INS (BioGRID) [PMID 32457219]; INSR (HPRD) [PMID 15337529]; IQGAP1 (IntAct/BioGRID) [PMID 19050761, 28877994]; ISG20 (IntAct/BioGRID) [PMID 28514442, 33961781]; ISG20L2 (IntAct) [PMID 17474147]; ITGB3 (BioGRID/HPRD) [PMID 10896934, 11723131]; ITK (BioGRID) [PMID 10636929].
SRC interacts with ITM2B (IntAct) [PMID 28877994]; IZUMO1 (BioGRID) [PMID 33961781]; JAK2 (IntAct/BioGRID) [PMID 21075308]; JMJD6 (IntAct) [PMID 24498420]; JUN (BIND) [PMID 15546613]; JUP (IntAct/HPRD) [PMID 14517306, 28877994]; KARS1 (IntAct/BioGRID) [PMID 31980649]; KCNA4 (BioGRID) [PMID 11149959]; KCNA5 (BioGRID/HPRD) [PMID 8953041, 11149959]; KCNB1 (BioGRID/HPRD) [PMID 12615930]; KCNC1 (BIND) [PMID 2582238]; KCNC2 (BIND) [PMID 2582238]; KCND3 (BioGRID) [PMID 18620005]; KCNE4 (BioGRID) [PMID 33961781]; KCNJ12 (BIND) [PMID 15788656]; KCNJ2 (IntAct) [PMID 32541000]; KCNQ5 (HPRD) [PMID 15304482]; KCTD3 (IntAct) [PMID 28877994]; KDR (IntAct/BioGRID/HPRD) [PMID 10455194, 12509223, 18194650, 18377662, 18662404, 19050761 and 1 more]; KHDRBS1 (BIND/IntAct/BioGRID/HPRD) [PMID 1374686, 1545818, 7537265, 8766817, 9038356, 10467411 and 7 more]; KHSRP (IntAct) [PMID 28877994]; KIF14 (BioGRID) [PMID 31586073]; KIF5B (IntAct) [PMID 28877994]; KIFAP3 (IntAct/BioGRID/HPRD) [PMID 8900189, 28514442, 33961781]; KIN (IntAct) [PMID 28877994].
SRC interacts with KIT (IntAct/BioGRID/HPRD) [PMID 7520444, 10523831, 12444928, 12878163, 24728074]; KLF15 (IntAct) [PMID 32814053]; KMT2A (BioGRID) [PMID 36736316]; KPNA1 (IntAct) [PMID 28877994]; KPNA3 (IntAct) [PMID 28877994]; KPNB1 (IntAct) [PMID 28877994]; KRAS (IntAct/BioGRID) [PMID 30194290, 30639242, 34079125]; KRT10 (IntAct/BioGRID) [PMID 17868192]; LACTB (IntAct) [PMID 28877994]; LAD1 (IntAct) [PMID 28877994]; LAMP1 (BioGRID) [PMID 34079125]; LAMP2 (BioGRID) [PMID 34079125]; LAMP3 (BioGRID) [PMID 34079125]; LAMTOR1 (BioGRID) [PMID 34079125]; LAMTOR3 (BioGRID) [PMID 36736316]; LARP1 (IntAct) [PMID 28877994]; LARP4 (IntAct/BioGRID) [PMID 31980649]; LASP1 (IntAct) [PMID 28877994]; LATS1 (BioGRID) [PMID 28754671]; LATS2 (BioGRID) [PMID 28754671, 33368671]; LCK (IntAct/DIP/BioGRID) [PMID 17129785, 20696918, 32707033]; LCN6 (BioGRID) [PMID 33961781]; LCP2 (IntAct) [PMID 15929943]; LCT (IntAct) [PMID 17053785]; LDHA (IntAct) [PMID 28877994].